Organism: Homo sapiens
Source: Enrichr library Elsevier Pathway Collection
Set type: genes taking part in a curated pathway
Resource: http://www.transgene.ru/disease-pathways/

Genes (24):
- PTN (pleiotrophin)
- MYC (MYC proto-oncogene, bHLH transcription factor)
- SHC3 (SHC adaptor protein 3)
- RAP1A (RAP1A, member of RAS oncogene family)
- AKT1 (AKT serine/threonine kinase 1)
- PDPK1 (3-phosphoinositide dependent protein kinase 1)
- BCL2 (BCL2 apoptosis regulator)
- VEGFA (vascular endothelial growth factor A)
- CRKL (CRK like proto-oncogene, adaptor protein)
- RAPGEF1 (Rap guanine nucleotide exchange factor 1)
- MAP2K2 (mitogen-activated protein kinase kinase 2)
- BAD (BCL2 associated agonist of cell death)
- STAT3 (signal transducer and activator of transcription 3)
- CCND1 (cyclin D1)
- MAPK3 (mitogen-activated protein kinase 3)
- FOXO3 (forkhead box O3)
- GRB2 (growth factor receptor bound protein 2)
- MTOR (mechanistic target of rapamycin kinase)
- ALK (ALK receptor tyrosine kinase)
- MDK (midkine)
- BRAF (B-Raf proto-oncogene, serine/threonine kinase)
- JAK3 (Janus kinase 3)
- MAPK1 (mitogen-activated protein kinase 1)
- MAP2K1 (mitogen-activated protein kinase kinase 1)

Gene set: ALK Associated Neuroblastoma
